intrinsic apoptotic signaling pathway in response to DNA damage by p53 class mediator (GO:0042771)
Caenorhabditis elegans, WormEnrichr library Coexpression Predicted GO Biological Process 2018

Set type: genes predicted for the term from their co-expression with genes already linked to it

Genes (98):
aap-1 air-1 aos-1 aptf-3 ari-1.4 bath-41 bath-42 C17G10.1 C27H6.9 cas-2 cdc-25.1 cdc-7 cdk-1 cfp-1 coh-3 cpb-3 cpna-3 ctf-4 cyb-2.1 cyb-2.2 czw-1 drh-3 drsh-1 edc-3 efl-1
eri-1 eri-5 erl-1 F44B9.8 F52B5.2 F56D2.2 F56F11.4 fem-3 fsn-1 gld-3 glp-1 gon-14 got-2.1 him-17 him-3 hira-1 hop-1 hpr-17 hsr-9 htp-3 ifet-1 ima-1 ima-2 inx-14 lrr-1
mans-4 marc-3 mcm-10 meg-1 meg-4 mex-5 mex-6 mre-11 nasp-2 npp-19 npp-22 nrde-4 nse-4 orc-5 pash-1 pcn-1 pgap-1 pgs-1 plk-1 pold-1 pos-1 puf-6 rad-51 rcor-1 rpa-1
rpt-2 slx-1 smg-4 snpc-1.2 spd-5 spn-4 spt-16 sun-1 sut-6 tbg-1 tbp-1 tftc-3 tim-1 tsp-12 usip-1 usp-46 vps-39 wee-1.3 zhp-3 zif-1 zipt-2.4 ZK973.1 ztf-8
